oligopeptidase activity
Dictyostelium discoideum, Gene Ontology annotations

Catalysis of the hydrolysis of a peptide bond in an oligopeptide, i.e. a molecule containing a small number (2 to 20) of amino acid residues connected by peptide bonds.

Identifier: GO:0070012
Parent terms: is a endopeptidase activity
Aspect: molecular function
Evidence codes: IBA biological aspect of ancestor; IDA direct assay

Genes annotated directly (1):
- dpoA (prolyl oligopeptidase): enables, IDA PMID:10329620; IBA
